resistance to chemicals: normal (aureobasidin A)
Saccharomyces cerevisiae S288C, Saccharomyces Genome Database phenotype annotations

Parent terms: is a resistance to chemicals: normal

Genes whose perturbation gives this phenotype (1):
- OSH3 (oxysterol-binding protein related protein OSH3): null, classical genetics PMID:15013450
